Organism: Homo sapiens
Source: Harmonizome dataset DepMap CRISPR Gene Dependency
Set type: cell line
Association: gene-cell line associations by sensitivity of cell line to gene knockdown
Measurement: relative cell proliferation

Genes (647):
VAV3 GRIN3A MMP24 OR52E4 MYO18B SHROOM2 OR4D11 TMEM139 TCEAL4 ATPSCKMT ITCH SPACA3 CAPN5 FCGR2A HEBP1 CST3 EXD2 PRAP1 PRG3 SH3BGR DCC MSANTD1 LRRIQ4 SEC61A2 FAM53A
CYP26C1 CYP1A1 DLX4 SDR9C7 TMEM167B ACMSD NUCB1 SERPINA12 DNAJC21 METTL24 ARRDC2 PPP1R3G SYN1 WNT2B MYO7B P2RX5 MCHR1 MYO7A BNC1 TRDN RIPOR2 CCBE1 RAB6B C10orf90 FOXB2
ZBTB43 ARHGAP22 KCNB2 CLEC2A PACS2 BEST1 VEGFB ZNF16 ZNF829 ANKRD13A ANKFY1 CNPPD1 ANAPC16 RENBP CRYBB1 SCML4 AKR1C2 AASDH S100A1 UPP1 MVB12A KCNJ10 NPM2 PIGZ SHBG
CDHR2 ZNF362 EGR4 HLCS RAB40AL CDH10 VSNL1 CTTNBP2NL CPNE1 PTH1R GSTM5 ACSM4 DENND4B DOK5 SLC22A4 PARM1 BEX4 PHLDB3 SLC45A2 LHCGR ZBTB22 COMMD4 RAB31 LMOD2 PLCB3
RNF115 OR1M1 EML3 ZNF514 PDIA3 IL12B WFDC5 ZMYND11 ADAMTS14 DACH2 PLEKHB1 UCN3 ZNF215 KCNJ11 SCAND1 RPRM ULBP2 LPL PRSS27 DCHS2 H1-1 PDGFRL TTC36 TGM3 KCTD19
SSTR5 PLAC8L1 FBLN5 GDF2 OR4L1 AQP2 MSH3 C9 SFRP5 ENKD1 DDIT4L B3GNT9 SLC22A3 FAM222A CNBD2 AKAP8L KCTD21 VPS26C OR1E1 NFKBIL1 SMC1B GPR4 NTRK2 ABCF3 HSD3B2
ZGPAT GNGT2 ZNF329 HIGD1B MAP1B TRIM26 TPD52 LGSN DCAF4L1 ACAP1 TEAD3 C11orf87 OPTN EEF1AKMT4 UNC5B ARHGEF15 GDPD5 NAA40 PKN3 MYL9 TXNDC16 TNRC6C PIRT TENT4A CCND2
CDKN1C RELT MLLT6 ZNFX1 HAGHL C7orf33 FLRT1 MRGPRX4 MAP4K2 BCL9 SV2A MCTP2 ENTREP3 KIR2DL3 ARHGAP15 SIRPB2 ZNF785 ZNF24 PCDHGA6 RHBDD3 TMEM91 CYB5R5 ENTPD6 AMIGO1 TAS2R31
COL5A1 USP32 MXD4 TBC1D4 NPDC1 AGBL1 ADAMTS4 HMHB1 ENTPD4 SLC17A8 SPATA24 CABP1 ANKRD9 OR56A1 IRF1 MMP19 VAX2 CPA4 TFG ASIP ITIH2 FYB1 GIMAP6 NKX2-3 IRAK1
USP43 TEDDM1 KRT6C KIAA1586 COMP CNNM1 HPGDS TRPV3 ZBTB7B TP63 GABRA4 SDS EMP2 COMMD8 CCL16 SLC25A44 DNAJB14 SH2D2A SLITRK3 TMEM61 CD200 INSL6 TAFA3 SORCS1 SPTBN5
FOXI1 TLCD3A MAP3K19 SLC6A20 IER3 SUMO3 HABP4 HDAC10 PKNOX1 AKAP12 TBC1D21 AKAIN1 LAIR1 DIO3 STAC2 SIX3 ALDH8A1 PNLIP KCNH8 ITGA11 LGR5 RFLNA KLHL33 VPS4B CCDC8
LRRTM1 FCGR3A KLK1 RAB34 HTR1E COL6A6 ZDHHC1 GPR171 DNAJC2 MYO5C NRXN2 NCS1 PTPRF VANGL2 FBXW12 CACNA1G RFX8 CYP27C1 SELP GANAB LRRC15 MSS51 MATK ITPKA C19orf67
CHIC1 SHISAL2A AMER3 GYPA MADD MAJIN HMGB2 OR2W1 CD33 KRTAP21-2 MYO15A CCDC149 SIGLEC12 RAP1GDS1 ALKBH1 MZT2B PIK3CB PTGIR SEMA4A KRT78 EBF2 DNAH11 FAM171A2 LOXL1 POM121L2
SCGB1D1 SH3GLB2 DUOX1 DVL3 COX8A ANO9 ACOX2 MARCHF1 CRYBA4 PYGM KCNQ1 AIMP1 AMH TTLL4 NAPSA CARD9 DEPP1 KIFC3 C11orf68 RAB12 CCDC171 SOCS3 TRPM8 ZNF229 KRT5
TFAP2A KCNMB3 SLTM APOBEC4 BPNT2 MPDU1 IL31 FKBP14 DAB1 ZNF469 SLC7A4 EVPL KBTBD11 GABRG3 CBLC SLC35F6 ATP1A2 TAS2R38 CALHM3 CHRM1 CSTL1 MT1F C1QTNF12 SMTN CABP5
TTN CXCR4 LCE3E PDCD4 MEIS3 SAP30L TTC24 PLOD2 RASGRP2 CCDC33 ATG4C OR10H3 TM2D1 ANKRA2 ZNF467 MASP1 IL1RAP SYNRG CALHM1 PLVAP RCSD1 IL36R DPY19L2 SFTPC PKN1
SEZ6L ZNF638 CNR1 SLC39A5 ADCY2 LRRC30 ZNF529 MYL12B CHST12 RNASEH2C OMP ZFP41 C1orf52 USF3 LRIT3 GAL3ST3 WIPF1 CDC42EP2 DNAAF8 C19orf12 YIF1A ANXA9 TMED4 STX1B ZXDC
HMGCLL1 SSR1 SLITRK2 CHN2 DCST2 PIN1 GOLGA8M SSR2 SUN3 ARMCX4 CARNMT1 TLE6 ST8SIA2 PEAR1 NOTCH4 CCDC7 STUB1 ZSCAN2 OR13A1 F3 CFAP206 BGN DAOA LY86 NCR3
EVX2 MSH4 RNF182 HECA NXPH3 VPS37C RIC3 INVS RTL3 PTPRN SACK1C KIF3B POLD4 AQP1 RNF166 ABCD4 MACROH2A1 MACROD1 PTPN5 ATXN2L EPHB1 MAP6 SHC1 NOS1 SCT
UCP3 SAMD14 SDCBP2 LDHAL6A SLFN5 GNRH2 AGTR2 VPS36 PAK1 TMEM202 CD70 MAP1A FGF14 DUSP2 ABI3BP CLDN4 SLC6A6 CCDC112 MARCHF11 DACT2 SSX3 SYCP2 CCDC85C CARMIL1 MYO5B
HMX1 H1-8 SIT1 TBC1D28 AMHR2 EHF GLA MGAM FSCN1 FGD4 DPYD GPR37L1 SNX7 JSRP1 HAL PPARA CBLN1 AOPEP ANKLE1 ATP1B1 PIP4P1 TSPOAP1 USP44 PDE3B TXNIP
NCOA5 FGF1 RAB2B AGAP2 SYNPO2L SYPL2 FBXO42 ZBTB26 TEF IL5 CEBPD CYP4B1 TKFC UBQLN3 HORMAD1 WNT10B BDKRB1 MAPK1IP1L IKBKB DHDH SMLR1 FXYD2 COMMD9 ADGRV1 EIF4E3
MERTK KCTD1 TMEM129 FAXDC2 CD151 ATAD2B CXCL5 PEX5 APIP ST6GALNAC4 MTCL2 CIMIP2C TENT5A KLK10 UBQLNL REG3G TBL2 CNOT11 SLC25A48 MAB21L2 OAS2 YIPF3 PTTG2 PVR C19orf81
FFAR4 CYB5B CXCL6 RNASEH2A TM2D2 ZIC3 SBSPON KRTAP5-1 KLF3 CYFIP1 DHRS1 TBC1D8 TENT4B SULF2 SBF2 TMEM60 MDH1B PLD3 SUMF2 PLAUR YBX2 C3orf62 SIRPG NTHL1 LYVE1
CD276 SALL3 MAP10 PLEKHG7 COG6 TMEM109 HUS1B HIPK4 GALNT15 CNTN6 WFIKKN2 PGLYRP1 GKN1 THUMPD1 PHYHD1 CYP4F2 SCAF1 FKBP2 DMRT3 TEX36 PSME1 RERGL VPS4A SLIT3 PDE8B
SCAMP5 H2AC8 NCF1 PSME3IP1 TGM5 VPS29 CD58 NUDT13 SREBF1 GCNT4 AMOTL1 KRTAP6-2 CFAP126 FKBP10 UBE2V1 NIPAL4 CSF1 TXNDC12 DRAP1 PTDSS2 SLC25A46 TLE4

Gene set: YD38
cell line derived from upper_aerodigestive_tract (Cancer Cell Line Encyclopedia)
Link: https://depmap.org/portal/cell_line/ACH-000762
